Organism: Homo sapiens
Source: CellMarker 2.0
Tissue: Lymph
Condition: Mantle cell lymphoma

Marker genes (8):
- ABCC3 (ATP binding cassette subfamily C member 3): review (PMID 33188876)
- ABCC6 (ATP binding cassette subfamily C member 6): review (PMID 33188876)
- ALDH1A1 (aldehyde dehydrogenase 1 family member A1): reported as ALDH1; review (PMID 33188876)
- ALDH2 (aldehyde dehydrogenase 2 family member): review (PMID 33188876)
- CD3: review (PMID 33188876)
- CD34 (CD34 molecule): review (PMID 33188876)
- CD44 (CD44 molecule (IN blood group)): review (PMID 33188876)
- PTPRC (protein tyrosine phosphatase receptor type C): reported as CD45; review (PMID 33188876)

Cell type: Cancer stem cell, Lymph, Mantle cell lymphoma
Papers: Designing precision medicine panels for drug refractory cancers targeting cancer stemness traits. Biochimica et biophysica acta. Reviews on cancer 2020 (PMID 33188876)
